Organism: Dictyostelium discoideum
Source: Gene Ontology annotations
Aspect: biological process
Evidence codes: IMP mutant phenotype

Genes annotated directly (1):
- tstD: acts upstream of or within, IMP PMID:24867644

GO term: membrane reorganization involved in phagocytosis, engulfment
The assembly and arrangement of the plasma membrane that is involved in the internalization of bacteria, immune complexes and other particulate matter or of an apoptotic cell by phagocytosis.
Identifier: GO:0060098
Synonyms: membrane reorganisation involved in phagocytosis, engulfment
Parent terms: is a plasma membrane organization; part of phagocytosis, engulfment
